Organism: Homo sapiens
Source: miEAA, miRPathDB Reactome mature

microRNAs (1):
hsa-miR-146a-5p

microRNA set: Synthesis of Prostaglandins (PG) and Thromboxanes (TX)
